Gene set: pigo
Organism: Homo sapiens
Source: Harmonizome dataset GeneRIF Biological Term Annotations
Set type: biological term
Association: gene-biological term associations from literature-supported statements describing functions of genes
Measurement: association by literature curation
phosphatidylinositol glycan anchor biosynthesis, class O. This gene encodes a protein that is involved in glycosylphosphatidylinositol (GPI)-anchor biosynthesis. The GPI-anchor is a glycolipid which contains three mannose molecules in its core backbone. The GPI-anchor is found on many blood cells and serves to anchor proteins to the cell surface. This protein is involved in the transfer of ethanolaminephosphate (EtNP) to the third mannose in GPI. At least three alternatively spliced transcripts encoding two distinct isoforms have been found for this gene. [provided by RefSeq, Jan 2011] (NCBI Entrez Gene Database, 84720)

Genes (2):
- PIGO (phosphatidylinositol glycan anchor biosynthesis class O)
- PIGF (phosphatidylinositol glycan anchor biosynthesis class F)
